Inh L2-5 Vip Bspry (id:307)
Homo sapiens, Enrichr library HuBMAP ASCT plus B augmented w RNAseq Coexpression

Set type: marker genes of a cell type
Resource: https://hubmapconsortium.github.io/ccf-asct-reporter/

Genes (101):
ABCA8, ADCY2, ADGRB3, AKAP6, AMER2, ASXL3, ATP1A2, BAZ2B, CADM2, CADM3, CADPS, CDKL5, CHGB, CLASP2, CLVS2, CNTN2, CNTN4, CNTNAP5, CRB1, CTNNA2, DPP6, DPYSL2, ELAVL3, ELAVL4, FAM107A,
FAM135B, FRRS1L, GAD2, GRIA1, GRIA2, GRIA3, GRIA4, GRIN2A, GRIN2B, GRM1, GUCY1A2, JAM2, KALRN, KIF1B, LMO3, LOC101927078, LRRC55, LRRTM2, LRRTM3, LSAMP, MAGI2, MYT1L, NEGR1, NOVA1, NPAS3,
NRXN1, NTRK3, OPCML, PAK3, PCDH17, PCSK1, PCSK2, PDE1A, PDE3A, PDZRN4, PHYHIPL, PLCXD3, PMP2, PREX2, PTPRD, RAB3C, RBFOX1, RFTN2, RUNX1T1, SCN1A, SCN3B, SEMA6D, SEZ6L, SGIP1, SHISA6,
SLC17A6, SLC1A2, SLC6A1, SLC7A14, SLCO1C1, SLITRK2, SNAP25, SPARCL1, SPHKAP, SRRM4, ST18, ST8SIA3, STMN2, STMN4, SV2B, SVOP, SYNPR, THSD7A, TMEM130, TMEM196, TNR, TRPM3, VSTM2A, XKR4, ZBTB20,
ZNF385D
